# CAK-ERCC2 complex

Organism: Dictyostelium discoideum
Source: Gene Ontology annotations
Aspect: cellular component
Evidence codes: IBA biological aspect of ancestor

A protein complex formed by the association of the cyclin-dependent protein kinase activating kinase (CAK) holoenzyme complex with ERCC2.

Genes annotated directly (1):
- mnat1 (CDK-activating kinase assembly factor MAT1): part of, IBA

Identifier: GO:0070516
Synonyms: cyclin-dependent protein kinase activating kinase holoenzyme-ERCC2 complex
Parent terms: is a nuclear protein-containing complex
